# ZNF784 (zinc finger protein 784)

Organism: Homo sapiens
Source: GTRD 20.06
Method: at least one ChIP-seq meta-cluster of the factor in the promoter, -1000 to +100 bp from the transcription start site

Bound genes (605):
RNVU1-14 ENSG00000274430 VPS51 LINC02210 AAR2 PSORS1C1 ZER1 RPL23AP79 SMG7-AS1 CIAO3 ENSG00000267001 SGF29 KLHL22 RNVU1-27 DCP1A ENSG00000163156 PUS10 NKAP ENSG00000273269 STOML1 ATF7IP ADGRL1 CTNNB1 RBM42 SAR1B
WDR70 FAM185A SERP1 WWOX IFT56 EDC4 ENSG00000279140 TUBGCP3 ENSG00000227540 ZNF689 LOC105370532 BUD31 PSTK GABPB2 CDC16 TMEM259 PRSS27 CCNL1 MDH1 TPRKB ENSG00000230021 PCID2 BMS1P4-AGAP5 ENSG00000277602 HYCC2
DDX55 PLEKHM3 ENSG00000269590 MRPS31 CALM2 NOP16 ZNF688 AC002310.2 GFM2 WEE2-AS1 SCARNA2 ENPP3 SMG8 RNF6 CDK5RAP1 SIRT4 ENSG00000215154 MRPL30 MRPS34 DDN PAFAH1B3 ITGB3BP UBE2F-SCLY SCO1 TMEM242
ENSG00000283352 JPX ARL5B ENSG00000224505 RPS2 ENSG00000258674 KDM1A RPL26L1-AS1 IPO4 RPL36 ZNF233 PRECSIT MRPL39 CFAP20 COQ4 NUF2 LINC02210-CRHR1 PAXBP1 MBTPS2 ENSG00000275011 USPL1 RNU5E-6P SRP9 FAN1 GAS6-DT
RPL38 KBTBD4 TOB2 VPS9D1 NOXA1 KDM5A COMMD2 ALG10B KRTDAP BRD2 PROX1 MRPS18B INTS12 NPLOC4 LYSMD1 RBBP5 TBC1D31 WDR83 PSENEN ALG10 AC008738.1 NR1H2 ENSG00000280426 EIF3F NR2F1
PPP6R1 AL353708.3 DNAJC10 TIMM29 SELENOH SETDB2 ATN1 LINC00680 TSLIG3B MLEC C10orf88 LSG1 AC008572.1 TOX4 SIL1 ZNF106 TRUB2 NDUFAF1 XIST LAS1L UTP3 NIF3L1 CYP1A1 CCDC32 ZNF276
TRMT112 PLEKHG2 MED9 TJP3 KRR1 SMG7 TBC1D19 MTRF1 AC020765.2 TRIP4 MNAT1 RPL26L1 B3GAT3 TBL3 COPS7B DPP9 PLCB4 AC114956.3 FBXO7 MRPL48 SSBP1 PEX3 NDUFB3 GNB2 TPM3
SPOCD1 GALK2 MIR7-3 MZF1 DNAJC25-GNG10 ZNF579 GET3 RAI1 PRMT5-DT COPS2 ENSG00000259060 DPY19L4 ASCC1 H2BC15 CUL4A CENPU ENSG00000200084 CCDC77 DCPH1 ADRA1A TMEM40 ZNF582-DT EME2 ENSG00000276784 ZNF165
U2AF1L4 YJU2 MARK4 GINS3 CSTF2T HLA-DMA NSUN6 SLC26A11 METTL9 LRP3 SENP1 MED23 RBM28 AC008686.1 PEX39 CASP7 TARS2 ANKRD13A ING4 TOR1AIP1 NDUFC2-KCTD14 VPS13B-DT MPHOSPH10 AGK AC108134.2
CCDC88A ADPRHL1 AL031665.2 TMUB2 ENSG00000259522 SUGCT MRPS16 MRPS31P5 CFAP418 PDE6D RGS5 ZNF282 TRAF6 STX18-AS1 C12orf76 RSPO2 NCBP3 VPS36 MTMR9 EXOC2 HELQ INTS5 SMARCD2 MTCO3P12 ZNF221
AC245014.3 OBI1 RAG1 COX16 EPCIP-AS1 PFKM HIRA MTIF2 CBLL1 MICAL3 NUP107 AP3S2 GPC6 PSMB6 C17orf75 ENSG00000262099 RABGAP1L TMEM79 NSA2 ISY1 JMJD4 FAAH AGBL5 WDR36 STAT1
PLK1 RNU7-27P NUP155 ENSG00000255513 TMEM41A GTPBP3 MRPL1 GTF3C3 WDPCP NDUFA12 ZNF775 FZD1 EXOSC3 KPTN TACO1 CACYBP LOC124902860 PSMF1 PPP1R10 MCM3AP DNAJC6 NSFL1C SMG5 SLC4A1AP CASTOR1
ZNF791 BPNT1 CBX3 B4GALT3 PRMT5 NUDT3 CCAR2 POLR3B PML GTF3C5 PAFAH2 ENSG00000188223 DHX33 AC012313.9 ZBTB35 RMND1 ARMH3 ENSG00000268061 MAN2C1 ZFP14 ENSG00000267140 RAB2B TTC4 COMMD9 ARL1
VTRNA1-3 ANO8 ENSG00000258325 GBA1 PGM2L1 GSTCD YIPF2 CCNC TMEM267 ZNF225 ENSG00000228288 CLIP1 ZBTB45 BUB1B MIR548AL SFSWAP ZCRB1 THUMPD1 ENSG00000280331 ENSG00000250299 METTL15 LCDR ADAP2 EIF4E3 ZBTB40
KDM5C ACTR3 GTF2H4 PRPSAP2 TOP3B ENSG00000255198 HINT3 SLC60A1 MITD1 TSPAN10 PRRG2 THAP10 KCTD5 DSTYK ENSG00000258017 TRIM59 ENSG00000250159 SNRNP27 PPFIA3 SREK1IP1 PRDX5 ZNF225-AS1 INTS14 THEM4 MRPS18C
INO80C LRRC37A5P RNF207 GUCD1 AL356488.2 VPS13B TLE6 DDX51 GADD45B SETD5 TEFM CCDC59 SMARCD1 AURKAIP1 ENSG00000260927 DDIT4 LINC00652 NACA LRRC49 CDC42SE1 CIB1 FEM1B RPS7 ENSG00000271040 HNRNPA2B1
NME1 ENSG00000280734 AL139035.1 ANAPC10 POLR1F NSL1 SNHG17 DRG2 MCEE NKAPP1 DTWD1 UBB LINC01547 VARS2 AC110769.2 NME1-NME2 TUBA1B DCXR SEC22B ZNF581 GABARAP AC008443.4 ADAT2 GTF2B FAM227B
CAB39L PPHLN1 LINC01600 TSSK6 SURF6 ZMYM4 MIR1302-3 C19orf53 EML2 ENSG00000246250 AL138966.2 AC010327.5 STX18 AC084082.1 SNAP47 HMGB1 MTF2 ZNF302 ENSG00000267120 GFI1 SF3A3 MRPS23 HEXIM2 EIF1AD RNU6-2
H4C3 PIGL KNL1 TTC38 METTL25 ENSG00000263963 MCAT WDR31 AARS2 MPLKIP SSBP2 ZNF461 GLUD1P3 ELFN2 WRAP53 RNY1 ASB16-AS1 DMAP1 TMEM101 SNORA78 RNVU1-6 NOSIP ENSG00000196295 PROX1-AS1 DDX41
KANSL1 ENSG00000254732 WDR11-DT AC083880.1 AC098934.4 SNRPD3 EXD3 ANAPC5 LOC127814295 ZNF490 NDUFC2 ZNF580 MATR3 ENSG00000226944 DNAJC25 NORAD TATDN3 ENSG00000223398 AIFM1 NDUFS7 PEX13 MED18 RRP15 ENSG00000254929 ZNF227
POU2F2 YBEY ZNF582 RPL8 NOC4L LOC100507250 SLC33A1 SLC24A1 CHILL1 SUPT7L USP30 H2AC15 CHD9 WNT2B NDUFA13 RNF216P1 PCLAF ABCC5 NUP43 TP53 VPS25 DCXR-DT BBS1 SLC39A13 LINC01775
HDGF BRF2 WDR89 BMS1 STAT4 PCBP2 BANF1 RTTN AGK-DT GUK1 RALGAPB AGBL5-AS1 CGGBP1 ZNF391 PKD2L2 NDUFS3 ZNF570 SV2B EFCAB7 WDR24 TUT1 SNAP23 SLC39A3 ALKBH3 ENSG00000233396
LZIC ADPGK ENSG00000259467 H3C9P CBLL1-AS1 MRPL44 TVP23B MAP3K7 WDR83OS ADPRM MINPP1 ITFG2-AS1 ENSG00000280987 SLX9 GARS1 KDSR AC245014.1 ENSG00000255508 VTRNA1-2 MTND5P11 ENSG00000279901 MMACHC MRPL40 NMNAT1 ABCE1
FRA10AC1 STX16 EPS15 RNVU1-15 PPIL3 SPAG8 VTA1 THUMPD3-AS1 STX16-NPEPL1 GHET1 SLC27A5 RNASE11 STAT3 GEMIN7 ZNF569 BMS1P4 DUS1L CCDC163 OGT CAPS2 COASY SUPT5H MIR7-3HG RPL13 C3orf38
CWC27 WDR11 UBE2F ISY1-RAB43 PDE4A
